GO term: MRF binding
Species: Macaca mulatta
Database: Gene Ontology annotations
Description: Binding to Myogenic Regulatory Factor (MRF), a member of the basic Helix-Loop-Helix (bHLH) superfamily of transcription factors.
Identifier: GO:0043426
Parent terms: is a bHLH transcription factor binding
Aspect: molecular function
Evidence codes: IEA electronic annotation

Genes annotated directly (3):
- BHLHE41 (basic helix-loop-helix family member e41): enables, IEA
- CREBBP (CREB binding protein): enables, IEA
- KDM1A (lysine demethylase 1A): enables, IEA
